microRNA set: protein kinase C-activating G protein-coupled receptor signaling pathway
Species: Homo sapiens
Database: miEAA, miRPathDB GO Biological process mature

microRNAs (2):
hsa-miR-572, hsa-miR-9-5p
